Organism: Bos taurus
Source: Gene Ontology annotations
Aspect: molecular function
Evidence codes: IEA electronic annotation; ISS sequence or structural similarity

Genes annotated directly (3):
- TMEM150C (transmembrane protein 150C): enables, ISS
- TMEM63B (transmembrane protein 63B): enables, IEA
- PIEZO1: enables, IEA

Further genes annotated to more specific terms (2):
KCNK10, KCNK4

GO term: mechanosensitive monoatomic cation channel activity
Enables the transmembrane transfer of a monoatomic cation by a channel that opens in response to a mechanical stress.
Identifier: GO:0140135
Synonyms: mechanically-gated cation channel activity
Parent terms: is a monoatomic cation channel activity; is a mechanosensitive monoatomic ion channel activity
Child terms with annotated genes: mechanosensitive potassium channel activity (2)
